Organism: Homo sapiens
Source: Harmonizome dataset GO Biological Process Annotations 2025
Set type: biological process
Association: gene-biological process associations from curated gene annotations
Measurement: association by literature curation

Genes (25):
AURKB, CEP55, CHMP1A, CHMP1B, CHMP2A, CHMP2B, CHMP4B, CHMP4C, CHMP5, CHMP6, CHMP7, CNTROB, IST1, KIF20A, KLHDC8B, MITD1, MTMR3, MTMR4, PDCD6IP, RHOA, RNF103-CHMP3, SPART, VPS4A, VPS4B, ZFYVE19

Gene set: mitotic cytokinetic process
Any cytokinetic process that is involved in mitotic cell cycle. (Gene Ontology, GO_1902410)
Link: http://amigo.geneontology.org/amigo/term/GO:1902410
